Organism: Saccharomyces cerevisiae S288C
Source: Saccharomyces Genome Database phenotype annotations

Genes whose perturbation gives this phenotype (1):
- MCA1 (Ca(2+)-dependent cysteine protease MCA1): null, classical genetics, increased viability of the citral-treated null mutant relative to wt, as a result of a decrease in m PMID:33547564

Phenotype: apoptosis: decreased (citral)
Parent terms: is a apoptosis: decreased
